phenylbutazone TTD 00010195
Homo sapiens, Enrichr library DSigDB

Set type: genes related to a drug: targets, kinase assay hits, perturbation signatures and literature links
Resource: http://tanlab.ucdenver.edu/DSigDB/DSigDBv1.0/

Genes (14):
- ALB (albumin)
- CYP1A2 (cytochrome P450 family 1 subfamily A member 2)
- CYP2C19 (cytochrome P450 family 2 subfamily C member 19)
- CYP2C9 (cytochrome P450 family 2 subfamily C member 9)
- CYP2D6 (cytochrome P450 family 2 subfamily D member 6 (gene/pseudogene))
- CYP3A4 (cytochrome P450 family 3 subfamily A member 4)
- EHMT2 (euchromatic histone lysine methyltransferase 2)
- ESR1 (estrogen receptor 1)
- ESR2 (estrogen receptor 2)
- FPR1 (formyl peptide receptor 1)
- ITGA4 (integrin subunit alpha 4)
- MCL1 (MCL1 apoptosis regulator, BCL2 family member)
- NR1I2 (nuclear receptor subfamily 1 group I member 2)
- PTGS2 (prostaglandin-endoperoxide synthase 2)
